# McLeod syndrome

Organism: Homo sapiens
Source: Rat Genome Database disease ontology annotations
Evidence codes: EXP inferred from experiment; IAGP association of genotype and phenotype

A neuroacanthocytosis characterized by absence of red blood cell Kx antigen, weak expression of Kell red blood cell antigens, acanthocytosis, compensated hemolysis, and involuntary movements that has material basis in mutation in XK on chromosome Xp21.1.

Genes annotated directly (1):
- XK (X-linked Kx blood group antigen, Kell and VPS13A binding protein): EXP from CTD; IAGP from ClinVar; IAGP from OMIM; 2 more

Identifier: DOID:0112107
Synonyms: MCLDS; McLeod neuroacanthocytosis syndrome; McLeod phenotype; McLeod syndrome with chronic granulomatous disease; McLeod syndrome with or without chronic granulomatous disease; Neuroacanthocytosis, McLeod Type
Parent terms: is a X-linked monogenic disease; is a neuroacanthocytosis
